XMD11-85h
Homo sapiens, DSigDB

Evidence: kinase inhibitor profiling, LINCS panel

Targets (7):
- BRSK2 (BR serine/threonine kinase 2): 0.0% of control activity at 10uM
- FLT4 (fms related receptor tyrosine kinase 4): 0.0% of control activity at 10uM
- MARK4 (microtubule affinity regulating kinase 4): 0.0% of control activity at 10uM
- PIP5K1A (phosphatidylinositol-4-phosphate 5-kinase type 1 alpha): 6.4% of control activity at 10uM
- PRKCD (protein kinase C delta): 0.0% of control activity at 10uM
- RET (ret proto-oncogene): 0.0% of control activity at 10uM
- SRPK1 (SRSF protein kinase 1): 0.0% of control activity at 10uM
